Organism: Homo sapiens
Source: Enrichr library Virus-Host PPI P-HIPSTer 2020
Set type: human proteins that interact, or are predicted to interact, with a virus or viral protein
Resource: http://phipster.org/

Genes (28):
- APP (amyloid beta precursor protein)
- ATM (ATM serine/threonine kinase)
- ATP5F1A (ATP synthase F1 subunit alpha)
- ATP6V1B2 (ATPase H+ transporting V1 subunit B2)
- BRCA1 (BRCA1 DNA repair associated)
- CFTR (CF transmembrane conductance regulator)
- CLPB (ClpB family mitochondrial disaggregase)
- DNAH12 (dynein axonemal heavy chain 12)
- DYNC1H1 (dynein cytoplasmic 1 heavy chain 1)
- GRB2 (growth factor receptor bound protein 2)
- ITGA4 (integrin subunit alpha 4)
- MCM7 (minichromosome maintenance complex component 7)
- MDN1 (midasin AAA ATPase 1)
- SFN (stratifin)
- SRC (SRC proto-oncogene, non-receptor tyrosine kinase)
- STAT1 (signal transducer and activator of transcription 1)
- STAT3 (signal transducer and activator of transcription 3)
- TAP2 (transporter 2, ATP binding cassette subfamily B member)
- TERF1 (telomeric repeat binding factor 1)
- TERF2 (telomeric repeat binding factor 2)
- TK1 (thymidine kinase 1)
- VCP (valosin containing protein)
- YWHAB (tyrosine 3-monooxygenase/tryptophan 5-monooxygenase activation protein beta)
- YWHAE (tyrosine 3-monooxygenase/tryptophan 5-monooxygenase activation protein epsilon)
- YWHAG (tyrosine 3-monooxygenase/tryptophan 5-monooxygenase activation protein gamma)
- YWHAH (tyrosine 3-monooxygenase/tryptophan 5-monooxygenase activation protein eta)
- YWHAQ (tyrosine 3-monooxygenase/tryptophan 5-monooxygenase activation protein theta)
- YWHAZ (tyrosine 3-monooxygenase/tryptophan 5-monooxygenase activation protein zeta)

Set: Saffold virus protein 2C
